Organism: Homo sapiens
Source: Enrichr library PFOCR Pathways 2023
Set type: genes read from a pathway figure of a published paper
Resource: https://pfocr.wikipathways.org/

Genes (17):
- WIF1 (Wnt inhibitory factor 1)
- INVS (inversin)
- JUN (Jun proto-oncogene, AP-1 transcription factor subunit)
- WNT11 (Wnt family member 11)
- SKP1 (S-phase kinase associated protein 1)
- STAT3 (signal transducer and activator of transcription 3)
- SRF (serum response factor)
- ELK1 (ETS transcription factor ELK1)
- NLK (nemo like kinase)
- SOS1 (SOS Ras/Rac guanine nucleotide exchange factor 1)
- APC (APC regulator of Wnt signaling pathway)
- RYK (receptor like tyrosine kinase)
- NOTUM (notum, palmitoleoyl-protein carboxylesterase)
- CUL1 (cullin 1)
- SOST (sclerostin)
- STOM (stomatin)
- GRB2 (growth factor receptor bound protein 2)

Set: PMC6964037 F4
Study: PMC6964037
